phosphatidylglycerol metabolic process
Sus scrofa, Gene Ontology annotations

The chemical reactions and pathways involving phosphatidylglycerols, any of a class of phospholipids in which the phosphatidyl group is esterified to the hydroxyl group of glycerol. They are important constituents of cell membranes.

Identifier: GO:0046471
Synonyms: phosphatidylglycerol metabolism
Parent terms: is a glycerophospholipid metabolic process
Child terms with annotated genes: phosphatidylglycerol biosynthetic process (5); cardiolipin metabolic process (7); phosphatidylglycerol acyl-chain remodeling (2)
Aspect: biological process
Evidence codes: IBA biological aspect of ancestor; IEA electronic annotation; ISS sequence or structural similarity

Genes annotated directly (7):
- PLA2G15 (phospholipase A2 group XV): involved in, IEA
- PLA2G10: involved in, IBA; IEA
- PLA2G2D (phospholipase A2 group IID): involved in, IBA; IEA
- PLA2G3 (phospholipase A2 group III): involved in, IEA
- PLA2G1B (phospholipase A2 group IB): involved in, IBA; IEA; ISS
- PLA2G2E (phospholipase A2 group IIE): involved in, IBA; IEA
- ABCA3 (ATP binding cassette subfamily A member 3): involved in, IEA

Genes annotated directly: involved in, IBA (7):
- PLA2G2F (phospholipase A2 group IIF)
- OC90 (otoconin 90)
- A0A5G2R3N8
- P04416
- PLA2G5 (phospholipase A2 group V)
- PLA2G2A (phospholipase A2 group IIA)
- PLA2G2C (phospholipase A2 group IIC)

Further genes annotated to more specific terms (9):
- HADHA (hydroxyacyl-CoA dehydrogenase trifunctional multienzyme complex subunit alpha)
- PLA2G6 (phospholipase A2 group VI)
- PTPMT1 (protein tyrosine phosphatase mitochondrial 1)
- GPAM (glycerol-3-phosphate acyltransferase, mitochondrial)
- PNPLA8 (patatin like phospholipase domain containing 8)
- CRLS1 (cardiolipin synthase 1)
- TAMM41 (TAM41 mitochondrial translocator assembly and maintenance homolog)
- SERAC1 (serine active site containing 1)
- PGS1 (phosphatidylglycerophosphate synthase 1)
